Organism: Caenorhabditis elegans
Source: WormEnrichr library Coexpression Predicted GO Biological Process 2018
Set type: genes predicted for the term from their co-expression with genes already linked to it

Genes (100):
- mrg-1 (Mortality factor related protein 1)
- srdf-2.1 (3-oxo-5alpha-steroid 4-dehydrogenase (NADP(+)))
- plrg-1 (Pleiotropic regulator 1)
- mdf-2 (HORMA domain-containing protein;Mitotic spindle assembly checkpoint protein MAD2A)
- cec-3 (Chromo domain-containing protein cec-3)
- lin-53 (putative histone-binding protein lin-53)
- taf-6.1 (TAF (TBP-associated transcription factor) family;TAF6 C-terminal HEAT repeat domain-containing protein;Transcription initiation factor TFIID subunit 6)
- ari-1.2 (RBR-type E3 ubiquitin transferase)
- sna-1 (Small Nuclear RNA (snRNA) Associated protein)
- kbp-2 (Mediator of RNA polymerase II transcription subunit 21)
- let-49 (Mediator of RNA polymerase II transcription subunit 7)
- sir-2.1 (NAD-dependent protein deacetylase sir-2.1)
- par-6 (Partitioning defective protein 6)
- ztf-3 (C2H2-type domain-containing protein)
- brd-1 (BRCA1-associated RING domain protein 1)
- rpa-1 (putative replication factor A 73 kDa subunit)
- apc-10 (Anaphase-promoting complex subunit 10)
- mom-4 (Mitogen-activated protein kinase kinase kinase mom-4)
- arl-5 (ADP-ribosylation factor-like protein 5)
- san-1 (BUB1 N-terminal domain-containing protein)
- pen-2 (Gamma-secretase subunit pen-2)
- gtf-2E2 (Transcription initiation factor IIE subunit beta)
- mis-12 (uncharacterized protein)
- fzy-1 (WD repeat-containing protein fzy-1)
- hel-1 (Spliceosome RNA helicase DDX39B homolog)
- rpa-2 (Replication protein A C-terminal domain-containing protein)
- zhit-1 (HIT-type domain-containing protein)
- bub-3 (Mitotic checkpoint protein bub-3)
- snrp-40.1 (U5 small nuclear ribonucleoprotein 40 kDa protein)
- prps-1 (ribose-phosphate diphosphokinase)
- T20B12.7 (Anamorsin homolog)
- crn-1 (Flap endonuclease 1)
- ZK973.9 (SS18 N-terminal domain-containing protein)
- ham-3 (SWI/SNF chromatin-remodeling accessory subunit 1)
- cdk-1 (Cyclin-dependent kinase 1)
- ubh-3 (Ubiquitin carboxyl-terminal hydrolase)
- nfyc-1 (Nuclear transcription factor Y subunit nfyc-1)
- mdt-6 (Mediator of RNA polymerase II transcription subunit 6)
- fndc-1 (FUN14 domain-containing protein fndc-1)
- smn-1 (Tudor domain-containing protein)
- npp-19 (Nucleoporin NUP35)
- ssup-72 (RNA polymerase II subunit A C-terminal domain phosphatase ssup-72)
- efl-1 (E2F/DP family winged-helix DNA-binding domain-containing protein)
- pcn-1 (Proliferating cell nuclear antigen)
- rpn-13 (Proteasomal ubiquitin receptor ADRM1 homolog)
- pdr-1 (E3 ubiquitin-protein ligase parkin;RBR-type E3 ubiquitin transferase;Ubiquitin-like domain-containing protein)
- flh-1 (FLYWCH transcription factor 1)
- cic-1 (Cyclin-C)
- djr-1.1 (Glutathione-independent glyoxalase DJR-1.1)
- cyb-1 (G2/mitotic-specific cyclin-B1)
- popl-4 (Ribonuclease P protein subunit p29)
- pri-1 (DNA primase small subunit)
- popl-5 (Ribonuclease P/MRP protein subunit POP5)
- dsbn-1 (Dysbindin protein homolog)
- zfp-2 (Zinc finger protein zfp-2)
- div-1 (DNA polymerase alpha subunit B)
- lin-52 (Protein lin-52)
- ari-1.4 (Ariadne domain-containing protein;RBR-type E3 ubiquitin transferase)
- ubc-16 (Ubiquitin-conjugating enzyme E2 W)
- tdp-1 (Tar DNA-binding protein homolog 1)
- eri-5 (Protein kinase domain-containing protein;Tudor domain-containing protein)
- dxbp-1 (DNA/RNA-binding protein Kin17 WH-like domain-containing protein)
- ctf-8 (Ctf8)
- gtf-2F2 (General transcription factor IIF subunit 2)
- tipn-1 (Protein TIPIN homolog)
- H35B03.2 (Ribonuclease P protein subunit p30)
- cpf-2 (RRM domain-containing protein)
- pafo-1 (RNA polymerase II-associated factor 1 homolog)
- swsn-2.2 (SWI/SNF chromatin-remodeling accessory subunit 2)
- snpc-1.1 (snRNA-activating protein complex subunit 1)
- rsa-1 (Serine/threonine-protein phosphatase 2A regulatory subunit rsa-1)
- ran-1 (GTP-binding nuclear protein ran-1)
- sut-6 (FHA domain-containing protein)
- rsp-1 (putative splicing factor, arginine/serine-rich 1)
- pmlr-1 (FHA domain-containing protein)
- ung-1 (Uracil-DNA glycosylase)
- capg-2 (CAP-G condensin subunit)
- spt-4 (Transcription elongation factor SPT4)
- mcm-7 (DNA replication licensing factor MCM7)
- taf-12 (Transcription initiation factor TFIID subunit 12)
- mdt-8 (Mediator of RNA polymerase II transcription subunit 8)
- tba-1 (Tubulin alpha chain)
- wdr-5.1 (WD repeat-containing protein wdr-5.1)
- rfc-3 (Replication factor C subunit 3)
- B0336.13 (Transcription initiation factor IIA small chain homolog)
- psf-2 (putative DNA replication complex GINS protein PSF2)
- apc-11 (Anaphase-promoting complex subunit 11)
- pir-1 (RNA/RNP complex-1-interacting phosphatase homolog)
- rsp-5 (putative splicing factor, arginine/serine-rich 5)
- gad-1 (Gastrulation defective protein 1)
- lsm-5 (U6 snRNA-associated Sm-like protein LSm5)
- rpb-9 (DNA-directed RNA polymerase II subunit rpb-9)
- hpl-2 (Chromobox protein homolog hpl-2)
- rnp-5 (RRM domain-containing protein)
- ZK1127.3 (EAF7 family protein)
- act-2 (Actin-2)
- frg-1 (Protein FRG1 homolog)
- gut-2 (U6 snRNA-associated Sm-like protein LSm2)
- fbxl-2 (F-box domain-containing protein)
- Y60A9.3 (C3H1-type domain-containing protein)

Set: protein stabilization (GO:0050821)
